Organism: Mus musculus
Source: MSigDB 2026.2.Mm, Mammalian Phenotype Ontology

Members (10):
Cidea Cyp4a10 Drd3 Esrra Gamt Igf2r Lgals12 Ptpn1 Rdh1 Tbx19

Gene set: MP_ABNORMAL_BODY_WATER_CONTENT
more or less than the normal total amount of water retained in the body
Exact source: MP:0000676
